Organism: Homo sapiens
Source: MSigDB 2026.2.Hs, KEGG MEDICUS pathways

Members (11):
ACTB, ACTG1, CADM1, CADM2, CADM3, CRTAM, EPB41L1, EPB41L3, MPP3, NECTIN3, PALS2

Gene set: KEGG_MEDICUS_REFERENCE_NECL2_INTERACTIONS
Pathway Definition from KEGG: (NECTIN3,NECL1/2/3,CRTAM) == NECL2 -> (MPP3,PALS2,EPB41L3,EPB41L1) -> (ACTB,ACTG1). NECL2 interactions. Pathway ID: N01954. Pathway type: Reference. Pathway class: nt06546 IgSF CAM signaling.
Exact source: N01954
